Organism: Homo sapiens
Source: ChEA3 tissue library, heart
Content: genes co-expressed with the factor in samples of this tissue

Co-expressed genes (300):
PDZD9, PTH2R, ZNF157, STK32A, RP13-644M16.4, NDST4, WTAPP1, MAGEA11, RP11-339A11.1, PSG11, MSNP1, USP17L6P, CTB-23I7.3, ZNF679, WBP2NL, PHOX2B, ATP6V0CP1, RP4-675G8.3, NPM1P24, RP11-546B8.3, RP11-618I10.4, OR10J8P, ARL5C, ARHGAP42P5, RP11-561N12.6,
OR51E2, RP11-570L14.1, FUT6, TTL, CEACAM22P, ACTR3C, RP11-80H5.5, AC004813.1, PRAM1, STMND1, ATAD3C, FAM131A, CARF, SDSL, GPR63, SPDYE3, SIRPB1, RP11-10G12.2, CDC20B, PSPN, RUNDC3A, TNFAIP8, ALKBH2, HENMT1, MARVELD3,
HCAR1, BRME1, ZSCAN2, LA16C-431H6.6, POU2AF1, SFTPB, OGFR, UNKL, RPE, RP11-480I12.9, C10orf67, FRS3, RP11-551L14.4, LRRC69, ZNF8, PALB2, MYO5C, RP11-849H4.2, MISO1, ZNF468, IFT56, ZNHIT3, NARF, PSMG4, SLC39A4,
ZBTB7B, SLC25A23, LILRA2, GPR65, NPHS2, TMEM52B, ELMOD3, ETNK2, ACOX1, PSMA6, DEMA1, AHI1, ZNF767P, MLKL, ANKRD42, BMERB1, NGLY1, NANS, CAMK1, SLC1A6, ZNF200, SEH1L, DDX23, AFG2A, CDAN1,
PIK3CD, GCC2, RNASET2, SNX11, IRAK1BP1, SCLY, SLC4A1, FBXL20, ATPAF2, RIMKLA, CERS5, GATAD1, NOL11, COX11, MTG2, CCDC66, RPAIN, IFT22, XPNPEP3, AP4S1, KAT14, TRIM73, MOSPD2, MTND1P10, ZNF555,
ZCCHC8, GIMAP1, PARP8, MRTO4, CHMP1B, ZNF264, GNAI3, OSBPL10, RSBN1L, AC069368.3, TVP23C, TROAP, RP11-10O17.1, FHIP1A, WDR73, TSLIG1, RAB32, SEMA6B, ZNF813, PEX26, UNC80, ARHGAP22, DTX4, LSM7, HUS1,
PPP1R26P4, LRCH3, ZNF808, COQ5, ZNF471, FKBP11, SNCA, DPPA4, CCNB3P1, CSF3R, ADPGK, TMEM41B, GAREM1, ARHGAP28, C19orf12, TLNRD1, MKNK1, CCDC12, EHBP1L1, UBE2J2, MTAP, IPO11, NKAP, NLK, PCNX4,
POMT2, FIBP, TESC, SPRYD4, VPS35L, ITGB2, MVD, PM20D2, LPAL2, IER5, RBM8A, PSEN1, ZNF506, KIAA0930, H2BC26, GNE, RPS6KB2, FLYWCH1, PI4KB, NFE2L2, UBE2Q1, ARHGEF6, STARD10, KIFC3, TEN1,
TMEM147, HLA-F, RBM5, ZBED5, FHIP2B, IRAG1, EIF2B3, RANBP9, MX1, DHX36, NSMF, IFT80, PRMT2IP, NUP107, AVL9, COTL1, CDC5L, PDS5A, ATOSB, ELOC, ORAI2, LGALS8, PPM1B, TMEM123, FER,
EPB41L5, RBBP6, WDR90, PRKCB, HCFC1, RACK1, ME2, ABCE1, STIP1, SHPRH, MLLT6, TANGO2, GRWD1, TMEM59, TMEM170A, VGLL4, NXN, TP53INP1, RPL21, AK2, ZNF121, SPN, DCAF11, EFR3A, HBB,
CBL, PYGL, ASPA, VAPB, NEDD4, PLCD3, SMIM7, TRIM33, TMEM209, APLP1, MEGF9, ATP6V1A, ANKLE2, NCOA1, POLR2A, FZR1, ZNFX1, MICOS13, VPS26C, ELK4, RBM20, APOBR, COX17, CYB561A3, TUBGCP6,
GPR107, SLC28A2, SPOP, TSG101, RASGRP3, GTF2IRD2, TXN2, SIRT5, DNTTIP2, EVI5, BLOC1S6, ATXN3, ANK3, PANK2, CCNB1IP1, ZNF766, GPATCH1, RALGAPA1, EMP2, ADGRD1, VPS13B, CYFIP2, INTU, SIAE, TOR1AIP1

Transcription factor: ZNF626 (zinc finger protein 626)
